Organism: Homo sapiens
Source: Harmonizome dataset GO Biological Process Annotations 2025
Set type: biological process
Association: gene-biological process associations from curated gene annotations
Measurement: association by literature curation

Genes (24):
ANO1, APP, CDK6, CSPG5, DLL1, EIF2B1, EIF2B2, EIF2B3, EIF2B4, EIF2B5, HES5, MDK, MXRA8, MYRF, NF1, NRROS, NSUN5, PICK1, PRDM8, S100A9, SOX10, TLR2, TPPP, ZNF488

Gene list: glial cell development
The process aimed at the progression of a glial cell over time, from initial commitment of the cell to a specific fate, to the fully functional differentiated cell. (Gene Ontology, GO_0021782)
Link: http://amigo.geneontology.org/amigo/term/GO:0021782
